Organism: Mus musculus (genes given as human orthologs)
Source: Harmonizome dataset MPO Gene-Phenotype Associations
Set type: phenotype
Association: gene-phenotype associations from phenotyping studies of knockout mice
Measurement: association by various assays depending on phenotype

Genes (194):
ABCA1, ABCA5, ABCG5, ACHE, ACKR3, ADAM17, ADAMTS13, ADORA2A, AHR, ALOX12, ANK1, ANO6, ANXA2, ANXA7, AP3B1, AP3D1, APOE, ASGR1, BAK1, BCL2L1, BLOC1S4, BLOC1S5, BLOC1S6, BMAL1, C3,
C4A, CAPN1, CD151, CD36, CD40, CD40LG, CD47, CD59, CLEC1B, CLIC1, CPB2, CTSD, DOCK7, DTNBP1, E2F3, ENTPD1, EPCAM, F10, F11, F13A1, F2, F2RL2, F2RL3, F3, F5,
F7, F8, F9, FADS2, FBLN5, FBN1, FCER1A, FCER1G, FERMT3, FGA, FGG, FGL2, FLNA, FOXP3, FSHR, GALNT1, GAS6, GATA3, GDF15, GNAQ, GNAZ, GOLM1, GP1BA, GP1BB, GP5,
GP6, GPX1, GPX3, GRIP1, GSN, GUCY1A1, GUCY1B1, HMOX1, HPS1, HPS3, HPS4, HPS5, HRG, INPP5D, ITGA2, ITGA2B, ITGB1, ITGB3, JUP, KIT, KLKB1, KNG1, LAT, LCP2, LNPK,
LYST, MERTK, MFAP2, MGAT2, MGAT4B, MITF, MPIG6B, MPL, MYH6, MYH9, NBEAL2, NOS2, NOS3, NOTCH3, NT5E, ORAI1, P2RY1, P2RY12, PAPSS2, PDGFRB, PDLIM1, PDLIM7, PF4, PIK3CB, PIK3CD,
PIK3CG, PLAT, PLAU, PLCG2, PLD1, PLEK, PLG, PPP1R13L, PRDX6, PRKCQ, PROC, PROCR, PROS1, PROZ, PTGER3, PTGIR, PTGS1, PTGS2, PTPN9, PTTG1, RAB27A, RAB27B, RABGGTA, RANBP10, RAP1B,
RASGRP2, RHBDF1, SELP, SELPLG, SEPTIN5, SERPINA10, SERPINC1, SERPIND1, SERPINF2, SHH, SLC7A11, SLC9A8, SLPI, SMAD6, SPTA1, SPTB, ST3GAL4, STIM1, SULT1E1, SVIL, TBP, TBXA2R, TBXAS1, TEC, TFPI,
TGFB1, THBD, THBS2, TREML1, TREX1, TUBB1, TUSC2, TXNIP, TYRP1, VAMP3, VAMP8, VASP, VKORC1, VPS33A, VTN, VWF, WDR1, WRN, ZNF385A

Gene set: abnormal blood coagulation
altered ability or inability of the blood to clot (Mammalian Phenotype Ontology, MP_0002551)
Link: http://www.informatics.jax.org/searches/Phat.cgi?id=MP:0002551
